Organism: Mus musculus
Source: Alliance of Genome Resources curated wild-type expression (part 1 of 3)
Aspect: anatomical structure

Genes expressed here (1188):
- Idh3a (isocitrate dehydrogenase 3 (NAD+) alpha): (TS22, RNA in situ) PMID:14681479
- Ass1: (TS22, RNA in situ) PMID:14681479
- Bmp2: (TS15, RT-PCR) PMID:25336743
- Mmp15: (TS22, RNA in situ) PMID:14681479
- Ecrg4: (TS28, RT-PCR) PMID:21349154
- Ca8: (TS22, RNA in situ) PMID:14681479
- Mylk3: (TS23, RNA in situ) PMID:21267068
- Wnt16: (TS22, RNA in situ) PMID:14681479
- Pdlim7: (TS21, knock-in reporter) PMID:24278323; (TS19, knock-in reporter) PMID:24278323
- Pip5k1c: (TS26, immunohistochemistry) PMID:38275211; (TS22, immunohistochemistry) PMID:38275211; 1 more
- Srpk1: (TS22, RNA in situ) PMID:14681479
- Wnt2: (TS16, RNA in situ) PMID:22146296; (TS15, RNA in situ) PMID:22146296
- Ca3: (TS22, RNA in situ) PMID:14681479
- Ror1: (TS21, RNA in situ) PMID:11429290; (TS22, RNA in situ) PMID:14681479
- Akap9: (TS28, RT-PCR) PMID:36627242
- Tmeff1: (TS22, RNA in situ) PMID:14681479
- Pfkl: (TS22, RNA in situ) PMID:12466854; (TS22, RNA in situ) PMID:14681479
- Tnxb: (TS18, immunohistochemistry) PMID:12823230
- Fuca1: (TS22, RNA in situ) PMID:14681479
- Syt11: (TS22, RNA in situ) PMID:14681479
- Dlx5: (TS22, RNA in situ) PMID:14681479
- Pold1: (TS22, RNA in situ) PMID:14681479
- Bckdha: (TS22, RNA in situ) PMID:14681479
- Ror2: (TS21, RNA in situ) PMID:11429290
- Rnf149: (TS22, RNA in situ) PMID:14681479
- Lalba: (TS22, RNA in situ) PMID:14681479
- Gsx1: (TS22, RNA in situ) PMID:14681479
- Ppa1: (TS22, RNA in situ) PMID:14681479
- Prpf40a: (TS22, RNA in situ) PMID:14681479
- G3bp1: (TS22, RNA in situ) PMID:14681479
- Csrp1: (TS22, RNA in situ) PMID:14681479; (TS28, northern) PMID:9815145; 1 more
- Adarb1: (TS22, RNA in situ) PMID:12466854
- Ndufs2: (TS22, RNA in situ) PMID:14681479
- Fblim1: (TS21, RNA in situ) PMID:14757752; (TS17, RNA in situ) PMID:14757752
- Ccdc117: (TS15, RNA in situ) PMID:30742009
- Kars1: (TS22, RNA in situ) PMID:14681479
- Vegfb: (TS17, immunohistochemistry) PMID:10340753
- Wnt4: (TS22, RNA in situ) PMID:14681479
- Thra: (TS22, RNA in situ) PMID:14681479
- Hipk3: (TS23, RNA in situ) PMID:21267068
- Supt16: (TS22, RNA in situ) PMID:14681479
- Suclg2: (TS22, RNA in situ) PMID:14681479
- Plcb4: (TS22, RNA in situ) PMID:14681479
- Gars1 (glycyl-tRNA synthetase 1): (TS22, RNA in situ) PMID:14681479
- Fxn: (TS22, RNA in situ) PMID:9331900; (TS24, RNA in situ) PMID:9331900
- Gabpa: (TS22, RNA in situ) PMID:12466854
- Iigp1: (TS22, RNA in situ) PMID:14681479
- Mef2c: (TS22, RNA in situ) PMID:14681479
- Hspb1: (TS19, immunohistochemistry) PMID:11032181
- Trhr: (TS22, RNA in situ) PMID:14681479
- Hand2: (TS17, RNA in situ) PMID:8533092; (TS15, RNA in situ) PMID:8533092; 1 more
- Pisd: (TS22, RNA in situ) PMID:14681479
- Myh4: (TS23, RNA in situ) PMID:21267068
- Wnt11: (TS22, RNA in situ) PMID:14681479
- Atp6v1a: (TS22, RNA in situ) PMID:14681479
- Ep300: (TS22, immunohistochemistry) PMID:19272189; (TS19, immunohistochemistry) PMID:19272189; 1 more
- Tbx5: (TS23, immunohistochemistry) PMID:28164238; (TS20, RNA in situ) PMID:8853987; 7 more
- Pla2g12a: (TS22, RNA in situ) PMID:14681479
- Ppt1: (TS22, RNA in situ) PMID:14681479
- Cmpk1: (TS22, RNA in situ) PMID:14681479
- Guk1: (TS22, RNA in situ) PMID:14681479
- Aff4: (TS22, RNA in situ) PMID:14681479
- Csrp2: (TS23, RNA in situ) PMID:9815145; (TS16, RNA in situ) PMID:9815145; 6 more
- Bambi: (TS22, RNA in situ) PMID:14681479
- Tnni3: (TS23, RNA in situ) PMID:21267068; (TS22, RNA in situ) PMID:14681479
- Adamts5: (TS22, RNA in situ) PMID:12466854; (TS28, knock-in reporter)
- Hk2: (TS22, RNA in situ) PMID:14681479
- Cops2: (TS22, RNA in situ) PMID:14681479
- Hagh: (TS22, RNA in situ) PMID:14681479
- Esco2: (TS22, RNA in situ) PMID:14681479
- Cdhr1: (TS22, RT-PCR) PMID:16894625
- Rbm4: (TS22, RNA in situ) PMID:14681479
- Rgs2: (TS28, knock-in reporter)
- Tmod3 (tropomodulin 3): (TS22, RNA in situ) PMID:14681479
- Pfkp: (TS23, RNA in situ) PMID:21267068; (TS22, RNA in situ) PMID:14681479
- Atp6v0a1: (TS22, RNA in situ) PMID:14681479
- Tbx4: (TS20, RNA in situ) PMID:8853987
- Ldb3: (TS22, RNA in situ) PMID:14681479
- Grin1: (TS22, RNA in situ) PMID:14681479; (TS22, RNA in situ) PMID:17953485
- Mtus1 (mitochondrial tumor suppressor 1): (TS19, immunohistochemistry) PMID:24288149
- Slc22a17: (TS22, RNA in situ) PMID:14681479
- Cda: (TS22, RNA in situ) PMID:14681479
- Gys1: (TS22, RNA in situ) PMID:14681479
- Bub1: (TS22, RNA in situ) PMID:14681479
- Calm1 (calmodulin 1): (TS22, RNA in situ) PMID:14681479
- Rcan1: (TS28, knock-in reporter) PMID:12515860; (TS22, RNA in situ) PMID:14681479
- Srm: (TS22, RNA in situ) PMID:14681479
- Parva: (TS22, RNA in situ) PMID:14681479
- Sox4: (TS22, RNA in situ) PMID:14681479
- Lancl1: (TS22, RNA in situ) PMID:14681479
- Hsd3b4: (TS22, RNA in situ) PMID:14681479
- Mars1: (TS22, RNA in situ) PMID:14681479
- Pla2g4a: (TS22, RNA in situ) PMID:14681479
- Myoz1: (TS23, RNA in situ) PMID:11114196
- Ndufv3: (TS22, RNA in situ) PMID:14681479; (TS22, RNA in situ) PMID:12466854
- Gdi2: (TS22, RNA in situ) PMID:14681479
- Hsf2: (TS19, immunohistochemistry) PMID:11032181
- Postn: (TS20, immunohistochemistry) PMID:18040074
- Tmpo: (TS22, RNA in situ) PMID:14681479
- Pex14: (TS22, RNA in situ) PMID:14681479
- Ackr3: (TS23, RNA in situ) PMID:21267068
- Gsn: (TS22, RNA in situ) PMID:14681479; (TS22, RT-PCR) PMID:16894625
- Lig1: (TS22, RNA in situ) PMID:14681479
- Gata3: (TS22, RNA in situ) PMID:14681479
- Nr2f1: (TS20, RNA in situ) PMID:7708064
- Dlst: (TS22, RNA in situ) PMID:14681479
- Mapk6: (TS22, RNA in situ) PMID:14681479
- Hadha: (TS22, RNA in situ) PMID:14681479
- Prox1 (prospero homeobox 1): (TS21, immunohistochemistry) PMID:22753134
- Slc9a8: (TS22, RNA in situ) PMID:14681479
- Fstl1: (TS20, RNA in situ) PMID:17129766
- Fubp3: (TS22, RNA in situ) PMID:14681479
- Gjc1: (TS16, RNA in situ) PMID:10381888; (TS18, RNA in situ) PMID:10381888; 1 more
- Slc32a1: (TS22, RNA in situ) PMID:14681479
- Tcf7 (transcription factor 7, T cell specific): (TS22, RNA in situ) PMID:14681479
- Ppm1g: (TS28, knock-in reporter)
- Pgam1: (TS22, RNA in situ) PMID:14681479
- P3h4: (TS22, RNA in situ) PMID:14681479
- Nr3c1 (nuclear receptor subfamily 3, group C, member 1): (TS28, RT-PCR) PMID:30698747
- Nebl: (TS28, RT-PCR) PMID:36627242
- Mtus2: (TS17, RNA in situ) PMID:19806667; (TS15, RNA in situ) PMID:19806667
- Eci2: (TS22, RNA in situ) PMID:14681479
- Mmrn1: (TS28, RT-PCR) PMID:14996434
- Krtap11-1: (TS22, RNA in situ) PMID:12466854
- Papola: (TS22, RNA in situ) PMID:14681479
- Kifc1: (TS22, RNA in situ) PMID:14681479
- Vegfa (vascular endothelial growth factor A): (TS22, knock-in reporter) PMID:10433823
- Wnt9b: (TS22, RNA in situ) PMID:14681479
- Vim: (TS28, western) PMID:28196902; (TS26, immunohistochemistry) PMID:28196902; 3 more
- Nuf2: (TS22, RNA in situ) PMID:14681479
- Parvb: (TS22, RNA in situ) PMID:14681479
- Tpcn1: (TS28, RT-PCR) PMID:19557428
- Palld: (TS19, RNA in situ) PMID:18924229; (TS17, RNA in situ) PMID:18924229
- Rhob: (TS19, RNA in situ) PMID:10906464
- Cdh8: (TS22, RNA in situ) PMID:17953485; (TS22, RNA in situ) PMID:14681479
- Gls: (TS22, RNA in situ) PMID:14681479
- Gfap: (TS22, RNA in situ) PMID:14681479
- Vbp1: (TS23, RNA in situ) PMID:9931330
- Kitl: (TS22, RNA in situ) PMID:14681479
- Cnot6: (TS22, RNA in situ) PMID:14681479
- Cradd: (TS19, knock-in reporter) PMID:15865046
- Pde7a: (TS22, RNA in situ) PMID:14681479
- Enc1: (TS22, RNA in situ) PMID:14681479
- Morc3: (TS22, RNA in situ) PMID:12466854
- Mdk: (TS22, RNA in situ) PMID:14681479
- Scaf4: (TS22, RNA in situ) PMID:14681479; (TS22, RNA in situ) PMID:12466854
- Nme7: (TS22, RNA in situ) PMID:14681479
- Pxdn: (TS17, RNA in situ) PMID:18848646
- Tgfbr3: (TS23, RNA in situ) PMID:21267068
- Tpcn2: (TS28, RT-PCR) PMID:19557428
- Mdh1: (TS22, RNA in situ) PMID:14681479
- Dcn: (TS22, RNA in situ) PMID:14681479
- Hoxa9: (TS22, RNA in situ) PMID:14681479
- Ogdh: (TS22, RNA in situ) PMID:14681479
- Med14: (TS22, RNA in situ) PMID:14681479
- Atp5pf: (TS22, RNA in situ) PMID:14681479; (TS22, RNA in situ) PMID:12466854
- Bmp4: (TS22, RNA in situ) PMID:14681479
- Acadl: (TS22, RNA in situ) PMID:14681479
- Ccnd2: (TS22, RNA in situ) PMID:14681479
- Hs3st2: (TS22, RNA in situ) PMID:14681479
- Fgf5: (TS22, RNA in situ) PMID:14681479
- Psmg1: (TS22, RNA in situ) PMID:12466854
- 6720475J19Rik: (TS23, RNA in situ) PMID:21267068
- Fli1: (TS22, RNA in situ) PMID:12466854
- Cyp3a11: (TS22, RNA in situ) PMID:14681479
- Bsg: (TS23, RNA in situ) PMID:9639355; (TS21, RNA in situ) PMID:9639355
- Ephx2: (TS22, RNA in situ) PMID:14681479
- Etv6: (TS22, RNA in situ) PMID:14681479
- Tgfb1i1 (transforming growth factor beta 1 induced transcript 1): (TS17, RNA in situ) PMID:11437454; (TS15, RNA in situ) PMID:11437454
- Fmo2: (TS28, RT-PCR) PMID:34092116
- Lama1: (TS20, immunohistochemistry) PMID:8573717
- Slc25a3: (TS22, RNA in situ) PMID:14681479; (TS28, RT-PCR) PMID:36627242
- Efnb3: (TS22, RNA in situ) PMID:14681479
- Acvrl1: (TS28, knock-in reporter)
- Gal: (TS21, immunohistochemistry) PMID:19263439
- Fhl2: (TS22, RNA in situ) PMID:10906474
- Ckm: (TS22, RNA in situ) PMID:14681479
- Prdx1: (TS22, RNA in situ) PMID:14681479
- Casz1: (TS15, RNA in situ) PMID:12351199; (TS22, knock-in reporter) PMID:25190801
- Mgat2: (TS22, RNA in situ) PMID:14681479
- Pam: (TS23, RNA in situ) PMID:21267068
- Prrx2: (TS22, RNA in situ) PMID:14681479; (TS22, RNA in situ) PMID:7577675; 1 more
- Sv2a (synaptic vesicle glycoprotein 2a): (TS22, RNA in situ) PMID:14681479
- Gch1 (GTP cyclohydrolase 1): (TS22, RNA in situ) PMID:14681479
- Tbx3: (TS23, immunohistochemistry) PMID:29107716
- Gstp2: (TS22, RNA in situ) PMID:14681479
- Ifnar1: (TS22, RNA in situ) PMID:12466854
- Nexn: (TS25, immunohistochemistry) PMID:24866383
- Elovl5: (TS22, RNA in situ) PMID:14681479
- Vldlr: (TS22, RNA in situ) PMID:14681479
- Chdh: (TS22, RNA in situ) PMID:14681479
- Lims2: (TS15, RT-PCR) PMID:25336743
- Vps26c: (TS22, RNA in situ) PMID:12466854; (TS22, RNA in situ) PMID:14681479
- Dlc1: (TS17, knock-in reporter) PMID:20199662
- St6gal1: (TS22, RNA in situ) PMID:14681479
- Ctf1: (TS21, immunohistochemistry) PMID:8625793; (TS19, immunohistochemistry) PMID:8625793; 1 more
- B3galt2: (TS28, knock-in reporter)
- Slit3: (TS15, RNA in situ) PMID:20941780; (TS17, RNA in situ) PMID:10349621; 1 more
- Asxl2: (TS15, RNA in situ) PMID:24860998; (TS17, RNA in situ) PMID:24860998
- Plxnc1: (TS22, RNA in situ) PMID:14681479; (TS22, RNA in situ) PMID:17953485
- Idh2: (TS22, RNA in situ) PMID:14681479
- Dsp: (TS23, RNA in situ) PMID:21267068
- Fbxo32: (TS23, RNA in situ) PMID:21267068
- Atp1a2: (TS22, RNA in situ) PMID:14681479; (TS15, RNA in situ) PMID:8203495
- Gata4: (TS15, RNA in situ) PMID:8660897; (TS17, immunohistochemistry) PMID:31120883; 4 more
- Gnao1: (TS19, immunohistochemistry) PMID:8078103; (TS22, RNA in situ) PMID:14681479; 1 more
- Cfap298: (TS22, RNA in situ) PMID:12466854
- Kif4: (TS22, RNA in situ) PMID:14681479
- Gcat: (TS22, RNA in situ) PMID:14681479
- Anp32a: (TS22, RNA in situ) PMID:14681479
- Cryaa: (TS22, RNA in situ) PMID:12466854
- St6galnac4: (TS22, RNA in situ) PMID:14681479
- Mki67: (TS22, RNA in situ) PMID:14681479
- Prkag2: (TS20, immunohistochemistry) PMID:22683324; (TS22, RNA in situ) PMID:14681479; 1 more
- Myl4: (TS17, RNA in situ) PMID:10679931; (TS23, RNA in situ) PMID:21267068
- Pcdh17: (TS22, RNA in situ) PMID:14681479
- Aldoc: (TS22, RNA in situ) PMID:14681479
- Dgkg: (TS22, RNA in situ) PMID:14681479
- Ldhb: (TS22, RNA in situ) PMID:14681479; (TS23, RNA in situ) PMID:21267068
- Dpf3: (TS17, RNA in situ) PMID:18765789
- Pkia: (TS22, RNA in situ) PMID:14681479
- Zfand5: (TS22, RNA in situ) PMID:14681479
- Gja4: (TS17, immunohistochemistry) PMID:9285645; (TS22, immunohistochemistry) PMID:10842360; 8 more
- Ndufa10: (TS22, RNA in situ) PMID:14681479
- Prc1: (TS22, RNA in situ) PMID:14681479
- Nme1 (NME/NM23 nucleoside diphosphate kinase 1): (TS22, RNA in situ) PMID:14681479
- Fyn: (TS22, RNA in situ) PMID:14681479
- Bckdhb: (TS22, RNA in situ) PMID:14681479
- Prkag3: (TS20, immunohistochemistry) PMID:22683324; (TS19, immunohistochemistry) PMID:22683324
- Npr3: (TS17, RNA in situ) PMID:27056912; (TS23, RNA in situ) PMID:21267068
- Slc19a1: (TS22, RNA in situ) PMID:12466854
- Fgf12: (TS22, RNA in situ) PMID:14681479
- Stam2: (TS17, knock-in reporter) PMID:22143071; (TS24, RNA in situ) PMID:22143071; 8 more
- Spdef: (TS22, RNA in situ) PMID:14681479
- Tle3: (TS22, RNA in situ) PMID:14681479
- Gyg1: (TS22, RNA in situ) PMID:14681479; (TS23, RNA in situ) PMID:21267068
- Sfrp1: (TS20, RNA in situ) PMID:10640709; (TS20, immunohistochemistry) PMID:10640709; 2 more
- Cbr3: (TS22, RNA in situ) PMID:12466854
- Mrln: (TS28, RT-PCR) PMID:25640239
- Pttg1ip: (TS22, RNA in situ) PMID:14681479; (TS22, RNA in situ) PMID:12466854
- Perm1 (PPARGC1 and ESRR induced regulator, muscle 1): (TS28, western) PMID:34029594
- Pde6d (phosphodiesterase 6D, cGMP-specific, rod, delta): (TS22, RNA in situ) PMID:14681479
- Foxj2: (TS22, RNA in situ) PMID:14681479
- Lpl: (TS22, RNA in situ) PMID:14681479; (TS23, RNA in situ) PMID:21267068
- Slit1: (TS15, RNA in situ) PMID:20941780
- Tmprss3: (TS22, RNA in situ) PMID:12466854
- Sik1: (TS22, RNA in situ) PMID:14681479
- Slc36a2: (TS22, RNA in situ) PMID:14681479
- Nppa: (TS27, RT-PCR) PMID:28806941; (TS15, RNA in situ) PMID:10882515; 12 more
- Hsd17b10 (hydroxysteroid (17-beta) dehydrogenase 10): (TS22, RNA in situ) PMID:14681479
- Pdlim1: (TS17, immunohistochemistry) PMID:11596114
- Esr1 (estrogen receptor 1 (alpha)): (TS17, RNA in situ) PMID:10330493; (TS15, RNA in situ) PMID:10330493; 1 more
- D16Ertd472e: (TS22, RNA in situ) PMID:14681479
- Adgre5: (TS28, knock-in reporter)
- Actc1: (TS20, RNA in situ) PMID:8404540; (TS17, RNA in situ) PMID:12835402; 2 more
- Rgs12: (TS21, immunohistochemistry) PMID:16145674; (TS17, immunohistochemistry) PMID:16145674
- Fgf2: (TS22, RNA in situ) PMID:14681479
- Hsd11b1: (TS22, RNA in situ) PMID:14681479
- Sars2: (TS22, RNA in situ) PMID:14681479
- Myl7: (TS15, immunohistochemistry) PMID:9758703; (TS24, RNA in situ) PMID:8207020; 12 more
- Adora1: (TS27, RT-PCR) PMID:11448841
- Crip2: (TS15, RNA in situ) PMID:12128222; (TS19, RNA in situ) PMID:12128222; 3 more
- Kirrel1: (TS17, RNA in situ) PMID:22205279; (TS19, RNA in situ) PMID:22205279; 1 more
- Plxna3: (TS22, RNA in situ) PMID:14681479
- Dyrk1a: (TS22, RNA in situ) PMID:12466854
- Alg2 (ALG2 alpha-1,3/1,6-mannosyltransferase): (TS22, RNA in situ) PMID:14681479
- Nppb (natriuretic peptide type B): (TS15, RNA in situ) PMID:10021345
- Bmp10 (bone morphogenetic protein 10): (TS21, RNA in situ) PMID:10072785; (TS22, RNA in situ) PMID:10072785; 1 more
- Wnt8a (WNT family member 8A): (TS22, RNA in situ) PMID:14681479
- Epha7: (TS15, RNA in situ) PMID:11403717; (TS22, RNA in situ) PMID:14681479
- Lamc1: (TS20, RNA in situ) PMID:8359228; (TS22, RNA in situ) PMID:14681479
- Pkm: (TS22, RNA in situ) PMID:14681479
- Pnp: (TS22, RNA in situ) PMID:14681479
- Cdk1: (TS22, RNA in situ) PMID:14681479
- Ide: (TS22, RNA in situ) PMID:14681479
- Adcy3: (TS22, RNA in situ) PMID:14681479
- Efna5: (TS22, RNA in situ) PMID:14681479
- Gm16434: (TS23, RNA in situ) PMID:21267068
- Sdha: (TS22, RNA in situ) PMID:14681479
- Tyms: (TS22, RNA in situ) PMID:14681479
- Nars1 (asparaginyl-tRNA synthetase 1): (TS22, RNA in situ) PMID:14681479
- Ccn2: (TS28, RNA in situ) PMID:15376321
- Cox6c: (TS22, RNA in situ) PMID:14681479
- Ifngr2: (TS22, RNA in situ) PMID:12466854; (TS22, RNA in situ) PMID:14681479
- Chst11: (TS22, RNA in situ) PMID:14681479
- Sat1: (TS22, RNA in situ) PMID:14681479
- Uchl1: (TS22, RNA in situ) PMID:14681479
- Notch3: (TS22, RNA in situ) PMID:14681479
- Fhl1: (TS22, RNA in situ) PMID:14681479
- Atp5mc2: (TS22, RNA in situ) PMID:14681479
- Dlk1: (TS22, RNA in situ) PMID:14681479
- Ephb6: (TS22, RNA in situ) PMID:14681479
- Pcna: (TS22, immunohistochemistry) PMID:16709898; (TS19, immunohistochemistry) PMID:16709898
- Sf3b4 (splicing factor 3b, subunit 4): (TS22, RNA in situ) PMID:9097020
- Ganab: (TS22, RNA in situ) PMID:14681479
- Gpr101 (G protein-coupled receptor 101): (TS22, RNA in situ) PMID:14681479
- Foxl1: (TS22, RNA in situ) PMID:14681479
- Arnt: (TS23, immunohistochemistry) PMID:11074397
- Gm20186: (TS22, RNA in situ) PMID:14681479
- Fkbp3: (TS17, RNA in situ) PMID:15908283; (TS22, RNA in situ) PMID:14681479
- Tnrc6a: (TS22, RNA in situ) PMID:14681479
- Plod1: (TS22, RNA in situ) PMID:14681479
- Adar: (TS22, RNA in situ) PMID:14681479
- Ndufs4: (TS22, RNA in situ) PMID:14681479
- Eva1c: (TS22, RNA in situ) PMID:12466854; (TS22, RNA in situ) PMID:14681479
- Cox7b: (TS22, RNA in situ) PMID:14681479
- Gstm2: (TS22, RNA in situ) PMID:14681479
- Kcne1: (TS15, knock-in reporter) PMID:12741710
- Thbd: (TS17, immunohistochemistry) PMID:2162790; (TS21, immunohistochemistry) PMID:2162790
- Col4a1: (TS22, RNA in situ) PMID:14681479
- Epha2: (TS15, RNA in situ) PMID:11403717
- Anxa11: (TS22, RNA in situ) PMID:14681479
- Itpa: (TS22, RNA in situ) PMID:14681479
- Ywhae: (TS22, RNA in situ) PMID:14681479
- Smim11: (TS22, RNA in situ) PMID:12466854; (TS22, RNA in situ) PMID:14681479
- Cdk4: (TS22, RNA in situ) PMID:14681479
- Ano1: (TS22, RNA in situ) PMID:14681479
- Scd2: (TS22, RNA in situ) PMID:14681479
- Cdh10: (TS22, RNA in situ) PMID:14681479
- Adgra2: (TS17, RNA in situ) PMID:18848646
- Kifap3: (TS28, RT-PCR) PMID:34092116
- Gusb: (TS22, RNA in situ) PMID:14681479
- Btg3: (TS22, RNA in situ) PMID:14681479; (TS22, RNA in situ) PMID:12466854
- Ntf3 (neurotrophin 3): (TS22, RNA in situ) PMID:14681479
- Arhgap5: (TS22, RNA in situ) PMID:17953485; (TS22, RNA in situ) PMID:14681479
- Pdgfra: (TS22, RNA in situ) PMID:14681479
- Mmachc: (TS19, RNA in situ) PMID:21536470
- Ubr4 (ubiquitin protein ligase E3 component n-recognin 4): (TS22, RNA in situ) PMID:14681479
- Prkag1 (protein kinase, AMP-activated, gamma 1 non-catalytic subunit): (TS19, immunohistochemistry) PMID:22683324; (TS20, immunohistochemistry) PMID:22683324
- Flnc: (TS20, RNA in situ) PMID:10679933
- Dip2a: (TS22, RNA in situ) PMID:14681479
- Dld: (TS22, RNA in situ) PMID:14681479
- Ehmt2: (TS22, RNA in situ) PMID:14681479
- Foxm1: (TS22, RNA in situ) PMID:14681479
- Pitx2: (TS17, RNA in situ) PMID:23351706; (TS22, RNA in situ) PMID:14681479; 5 more
- Oat: (TS22, RNA in situ) PMID:14681479
- Zbtb20: (TS22, RNA in situ) PMID:14681479; (TS22, RNA in situ) PMID:17953485
- Abracl: (TS22, RNA in situ) PMID:14681479
- Mapk3 (mitogen-activated protein kinase 3): (TS22, RNA in situ) PMID:14681479
- Hspb7: (TS22, RNA in situ) PMID:14681479; (TS23, RNA in situ) PMID:21267068
- Dtna: (TS19, immunohistochemistry) PMID:15261837
- Fgf7: (TS17, RNA in situ) PMID:8186145
- Syt7 (synaptotagmin VII): (TS22, RNA in situ) PMID:14681479
- Txnip: (TS22, RNA in situ) PMID:14681479
- Sox5: (TS22, RNA in situ) PMID:14681479
- Tmprss15: (TS22, RNA in situ) PMID:12466854
- Clca3a1: (TS25, RNA in situ) PMID:19210762
- Clu: (TS22, RNA in situ) PMID:14681479
- Prkce: (TS15, immunohistochemistry) PMID:23639204
- Ctnnb1 (catenin beta 1): (TS22, RNA in situ) PMID:14681479
- Ppm1f: (TS28, knock-in reporter)
- Foxp2: (TS24, RNA in situ) PMID:11358962
- Igf1: (TS22, RNA in situ) PMID:14681479
- Ddc: (TS22, RNA in situ) PMID:14681479
- Pdk1: (TS22, RNA in situ) PMID:14681479
- Hectd1: (TS19, knock-in reporter) PMID:17442300
- Crabp1: (TS22, RNA in situ) PMID:14681479
- Syt13: (TS22, RNA in situ) PMID:14681479
- Cnih1: (TS22, RNA in situ) PMID:14681479
- Fh1: (TS22, RNA in situ) PMID:14681479
- Hsd3b6: (TS22, RNA in situ) PMID:14681479
- Zfp106: (TS28, RT-PCR) PMID:27418600
- Prrx1: (TS28, RNA in situ) PMID:34092116; (TS25, RNA in situ) PMID:34092116; 2 more
- Gpr88: (TS22, RNA in situ) PMID:14681479
- Gata6: (TS22, RNase protection) PMID:10608869; (TS28, RNase protection) PMID:10608869; 4 more
- Auts2: (TS22, RNA in situ) PMID:14681479
- Chsy1: (TS22, RNA in situ) PMID:14681479
- Nkx2-5: (TS20, immunohistochemistry) PMID:9621431; (TS15, RNA in situ) PMID:10021345
- Lmo1: (TS22, RNA in situ) PMID:14681479
- Pck2: (TS22, RNA in situ) PMID:14681479
- Pcdha: (TS22, RNA in situ) PMID:14681479
- Sfrp2: (TS22, RNA in situ) PMID:14681479
- Pfkm: (TS22, RNA in situ) PMID:14681479
- Tnnt3 (troponin T3, skeletal, fast): (TS19, RNA in situ) PMID:26411676
- Ndel1: (TS22, RNA in situ) PMID:14681479
- Kremen1: (TS22, RNA in situ) PMID:14681479
- Prkar1b (protein kinase, cAMP dependent regulatory, type I beta): (TS22, RNA in situ) PMID:14681479
- Ghitm: (TS22, RNA in situ) PMID:14681479
- Gmps: (TS22, RNA in situ) PMID:14681479
- Flot1: (TS22, RNA in situ) PMID:14681479
- Map2k2: (TS22, RNA in situ) PMID:14681479
- Ldha: (TS22, RNA in situ) PMID:14681479
- Traf4: (TS22, RNA in situ) PMID:14681479
- Adam17: (TS24, immunohistochemistry) PMID:14499647
- Nme2 (NME/NM23 nucleoside diphosphate kinase 2): (TS22, RNA in situ) PMID:14681479
- Thrsp: (TS22, RNA in situ) PMID:14681479
- Pkd1: (TS28, knock-in reporter) PMID:11593033
- Chat: (TS22, RNA in situ) PMID:14681479
- Pcdhg: (TS22, RNA in situ) PMID:14681479
- Clca3a2: (TS23, RNA in situ) PMID:21267068
- Tgfb3: (TS20, immunohistochemistry) PMID:1955457
- Abl1 (Abl proto-oncogene 1, non-receptor tyrosine kinase): (TS22, RNA in situ) PMID:14681479
- Entpd4: (TS22, RNA in situ) PMID:14681479
- Map2k3 (mitogen-activated protein kinase kinase 3): (TS22, RNA in situ) PMID:14681479
- Pgam2: (TS22, RNA in situ) PMID:14681479
- Calcb: (TS22, RNA in situ) PMID:14681479
- Chaf1b: (TS22, RNA in situ) PMID:12466854; (TS22, RNA in situ) PMID:14681479
- Abcg1: (TS22, RNA in situ) PMID:14681479
- Fabp3: (TS22, RNA in situ) PMID:14681479

Structure: heart atrium
Identifier: EMAPA:16688
Parent terms: part of heart
Child terms with annotated genes: common atrial chamber (143); interatrial septum (51); left atrium (93); right atrium (117); atrium endocardial lining (51); atrium cardiac muscle (166); atrium auricular region (5)
